Brucella ovis: curated Gene Ontology annotations
Source: UniProt-GOA
Evidence codes: ISS sequence or structural similarity

cell outer membrane (cellular component, GO:0009279)
- omp2b (Porin Omp2b): located in, ISS
- omp2a (Porin Omp2a): located in, ISS
